MYC_MCF-7_hg19_1 (part 3 of 3)
Homo sapiens, Harmonizome dataset ENCODE Transcription Factor Binding Site Profiles

Set type: transcription factor binding site profile
Association: gene-transcription factor binding site profile associations by binding of transcription factor near transcription start site of gene in cell line
Measurement: transcription factor DNA-binding by ChIP-seq

Genes, continued:
GLCE TRIM33 C22orf42 FBXL15 SYS1-DBNDD2 IAH1 EMC2 RLIG1 MYLIP STAMBPL1 ZNF207 WDR82 PRPF6 RAP2A ALG10 NT5DC3 OR3A2 XRRA1 KANK2 IL27RA THSD1 CD55 CLPX EPB41L4A CHST12
NOTCH2NLA ADAMTS20 PRMT9 CHCHD7 YBX2 ZNF263 BPIFB4 ARHGAP21 EIF4E3 IRF3 CCDC191 HEATR1 AARD PDHB TIGD7 TMEM150A NAB2 MCTP1 GPALPP1 CEBPZ HSPA2 EXOC5 SLC19A1 PLD1 SLC33A2
FLJ25758 POLR1E PSMA2 PICK1 WIPI1 CCT6A3P MTCP1 CYRIB SOD2 KAZALD1 PKHD1L1 G3BP1 GTPBP1 ATG3 MCUR1 PCDHAC1 CREB1 ARHGEF15 NUDT5 EIF2B1 MTTP WDR5 METAP2 SELENON RPL32
IBTK NCBP3 NAB1 PHC3 FAM168A POLR2C TMEM14C FIMP1 PPIG HMGN4 NCAPG SNORD12B DEFB104B SLC38A1 POLD2 DCBLD1 CLDN4 MIR196B ELP5 NFIA NSA2 GSTM3 DYNLT2 SNRPB2 METTL25B
TRMT61B DISP3 OPRM1 PRELID2 BPHL FAM24B ATP6V1G1 MCPH1 EGR3 TMEM260 SMARCAL1 CITED2 PLXND1 TPP2 HLF SRSF10 PCMTD1 NUP54 MTUS1 ERP29 SNORA52 LOC100507634 KIF5C SFPQ CRB2
SNORD58A RNF125 LOC728752 ZNF322 GPR155 DHX40 STMP1 BRWD1 CNPY3 CSPP1 METTL9 ODR4 PIK3CA HTRA1 MB21D2 MRPL13 TIGD4 NOP53 TBC1D9 ZBTB40 LOC643339 HAGHL SNORD55 GCC2 PAICS
PC NFKBIL1 NR2C1 P2RY1 SNORD45A LOC100506804 ERG GLUD1 ERH HCG18 MBD4 H4C12 NIT2 IQCC MITD1 ALG5 RMP64 P3H1 TOMM22 LOC339874 ZNF451 MIR1253 MED23 MZT2B RALYL
MEF2C AAMDC ACOT4 FSIP2 FAM167B NECAP1 MCM2 PREPL MANBA HERC4 PGM2L1 RPL23A E2F3 BEX3 PTRH2 TMED4 AKR7A3 SRGAP1 RGS16 MGAT1 FIGN PMM2 RNF103 MAPKAPK3 RORC
AOC4P DIDO1 LLPH PRDM15 YTHDC2 NCLN ZBBX COL21A1 NOG HIBCH SNTG1 ALDH4A1 H2AC19 UBE2V2 EIF4E TGS1 KRI1 SNORD1C SDF2 C2orf42 CCT4 RAD1 ZNF510 TMEM209 BCL2L12
MDH2 AKAP10 RASA1 TUBE1 METTL25 ZBTB20-AS1 LINC00200 NPDC1 ZNF280C SNORA9 PDIA3P1 HAUS3 TMEM41A HECW1 LRRC27 PHAF1 PIGG TRUB1 LINC00115 SNORA6 RNASEH1 LHFPL3 TMEM245 TBL1XR1 SLC25A27
TFRC ITGA2 TWNK DNA2 SLC30A6 FZD5 DCXR CBR4 BCL7C MGA ZNF326 DLK2 MPZL3 EBPL CAP1 PAQR3 DPH3P1 FAABTP ZNF805 IRAK1 FOXP4 SEC61A1 NFIC DCLK2 ARHGEF3
DTYMK TTI1 POC1A TOMM7 EEPD1 ILRUN NRP2 BTAF1 SLC19A2 MIR1204 HSD17B1 EBAG9 SAAL1 XPOT GCFC2 BZW1 OXSM LAP3 CNIH1 SLC39A8 SAMD11 ACLY RPP38-DT ZBED3 PUSL1
MBTPS2 SYT7 RBM34 MARVELD2 MAZ REL SNX5 RBBP4 PTCD1 SMCHD1 EPS15L1 NUP153 KRTAP3-1 MAP4K1 ZCCHC4 SRBD1 SNORD37 LAMTOR5 C1orf159 SLMAP NAPG AHI1-DT ASAP1 DCAF5 HDAC2
FAM185A ACTR3 HTR1A CCDC137 ZNF233 IQSEC3 YTHDF1 SMAD5 VPS26B PCM1 ZNF10 DCAF7 RUBCN LSM5 SLC6A9 LRCH3 SNORD2 DDX39B ASL SARAF CLK2 PLCB4 RPS15 MIR3661 RBX1
BARD1 PHYH AP4S1 AGPAT5 UBE2Q1 GLOD4 CDK20 CAPZA2 MBLAC2 COQ9 RFXAP IKZF5 PLPPR1 LIPT2 MTR SEC61G KPNA4 ENO1-AS1 TRMT44 NDUFAB1 TATDN2 ADCY1 WTAP TMED7-TICAM2 ZNF362
AKAP7 AMZ2 TTC14 DZANK1 MIR618 SOCS2 ELP1 PABPC4 SEMA3G UFSP1 MARCHF5 PCBP1 AEBP2 MIEF1 PAFAH2 VPS37B GLUL SHTN1 PTPN23 CCDC57 RBM45 PPAN CHUK EML5 RNF43
DNAJC5B PDK3 ANAPC5 ATP6V0A1 SEPTIN11 TMEM256 ATAD1 PCDHA8 WSCD1 RBMS1 MTPN LOC441242 LIN54 C1orf21 MIR2110 COG8 NHERF2 SF3B3 UCHL3 C17orf100 UBXN7 HACD3 ME1 GEMIN5 DPY19L3
GTF3C3 SEL1L HSPA8 MICAL1 PFN3 LRP11 CACTIN KDM5B ECE2 SAFB2 RPE WDR31 RPL29 REEP5 MORC1 STYX MRPL45 RBM18 TSKU ZDHHC3 RAB30 MIR3193 SYT10 TMCC1 EFHC1
TMEM129 PRMT2 TEX30 RPS21 HSF2 SLC25A3 MSI2 WWC1 RPL31 DHX34 PSPH RLF ATP23 MIR1282 RSAD1 XIAP AP4M1 BZW2 NCK1 TENT4A TMEM132C SCD CYB5D1 MAPK1 TAF5
FBXL4 MIR17HG PPM1K ESCO2 UROS PSMC1 CCNL1 CARF SEPT5-GP1BB MPHOSPH6 NGFR KCTD12 UTP23 MIR4741 PAAF1 ZNRF2 PPIE APLN EED ARFIP2 GPAM TTK NECAP2 HTATSF1 ORMDL1
ZFAND1 ACCS ZNF260 C2CD3 TMEM125 GID8 TSHZ2 SIRT5 TNFRSF9 NUDT15 IL6ST SEC22A MGLL ITPK1-AS1 SNORA44 PRAC2 UBTD1 NSUN5P2 TAFAZZIN MCTS2 DDX56 SPRYD7 MTMR9LP MED29 SOCS4
WDR36 GEMIN2 ANAPC13 HPCA NCOR2 H4C13 ATP1B3 ZNF721 GTF3C4 TMEM126A CCT3 FOXP1 FAM162A THOC3 B3GALT6 EXOSC7 SLC25A43 RPS3 TMEM238 NAA35 HADHB FAM229B EDN1 GNA13 HIF1A
GPD2 MTIF3 IGSF21 KCNC3 CNP ENOPH1 AQR TMEM14B FLJ42351 DENND6A DYM HSPB9 COX6C METTL2A EMC6 GPRASP2 SMC3 LMNB1 LDOC1 DBR1 EIF2D MAP3K8 ID4 ID1 SLC25A28
HES1 MIR4442 NANP DHRS4 CLK4 PPIL1 DDX6 MIR4649 TSSK6 PNP ZNF843 GSTCD RBM6 ASNSD1 RPL7A SFT2D3 ELMO1 NGRN PRKCD LOC374443 C6orf52 ZFAT LAMA4 CMC1 VEZF1
HERPUD2 CDK8 BTN2A3P TMEM185B MAGEF1 OSGEP FBXO36 ADGRF3 DMAP1 HTR1B MIR3199-2 RNF2 MRPS28 BORA PDP2 LOC647323 TXNIP DUS3L VCAN RPL35 PGGT1B NUP214 TTC16 FAM227B KRTAP3-2
POU2F1 SLC35F4 MRGPRX1 SSR1 MRPL4 USP9X IVD ALCAM PRPF3 PRPSAP1 ERLIN2 METTL16 ING5 UCK2 UBR2 ELAC2 PAFAH1B1 SNRPE CCDC15 HECTD2 LGALS7 YEATS4 POPDC2 SEC11A CCDC38
MIR3185 SUB1 PRR19 SPTBN4 SNF8 RAD9B SRRM3 HEBP1 ACTR5 LOC554206 PFKFB2 UBL5 FOLR3 APEH ZNF860 GPR150 RAF1 TOP2B TBCEL IGSF11 NRG3 DYNLRB2 NIPAL2 KLF16 SEMA6A
HAGH DUS4L PLEKHA1 RAB14 PLAG1 ZNF766 LRFN4 FAM43A GBA1LP VDAC2 CEP120 HSPA4L METTL26 MTRFR MIR3651 MRPL9 AARSD1 AKR7L PTBP3 KBTBD7 DR1 CHAMP1 GTF2B TSG101 ETNK1
TBPL1 ZSCAN9 PIKFYVE BUB1B GIN1 USP6NL C4orf36 FLT3 PRKRA SDHAF4 NCBP1 RPP14 NCDN THOC2 AUNIP DPAGT1 SDC1 DYNC2I2 PPRC1 FAM216A DSTYK GTF2IRD2 RNF6 HP1BP3 NUP155
LRRC41 RFC4 NADK SNHG15 ARL3 SYT8 DLAT SF3A2 ZNF17 ASCL2 MZT2A H3C3 SETD4 SUMO4 TMCO1 RAB35 HYAL2 C18orf32 LEPROT DTWD2 HUS1B PLEKHF2 FUCA2 TIPARP BORCS6
PM20D2 GCHFR THAP9 UBR4 MRPL57 SCARB1 ARHGEF26 PRAC1 HIPK3 ETV3 CPEB3 CECR7 CDPF1 MTARC2 MIGA1 TSPAN13 ZYG11A CLCNKB SGO2 TOB1 ERP44 BNIP3 CBX1 ZWILCH CPQ
EPHX2 ERI2 CDC42EP3 ENGASE ARL14EP TMEM64 GRIN2A GPR37 DUSP5 USP2 MAGI2 H3C12 PLEKHB1 PLK1 LOC100268168 DDC APIP ZNF287 ELL DGKG MED31 PTPDC1 U2AF1 SKI IPO13
RCHY1 DENR MYBL1 RAD17 SV2C GSTO1 SLC47A1 YBX3 DDX50 LOC100288181 ARHGEF10 ABCE1 PSMA6 MKRN1 FAHD1 ZSWIM7 TTLL11 IGF1R NSRP1 ZPR1 LRRC49 TRAM2 DUSP2 YWHAE ILK
RPS11 SNORA71D NKAIN1 CC2D2B SCAI NT5DC2 ENTPD8 CFAP91 POLR2K SLX1B WDFY2 NPAS3 IMPA2 PHYHIP PRDX4 EMBP1 SFI1 MORF4L2 THAP8 H2BC3 NUCKS1 BLM MAP1LC3B FBP1 PAK2
SNORD101 HOXB13 ZNF525 NAF1 MIR1469 BUD23 LIAS DHX33 GSK3A CNOT6L MCIDAS H3C11 CALCR ZNF174 TMEM70 TMEM121B PCDHGC3 IFT140 RAB34 RRAGA TSC22D4 ZNF248 FBXO34 VEZT TOP3A
ELMO3 GADD45GIP1 HOXB9 ADAR CCDC169 FPGS SDF4 ASB6 QARS STAU1 SP3 SMYD4 THAP5 RNF113A ZNF341 SUPT7L GRB14 ENY2 TRAPPC8 ZFP1 RP9 ZNF33A LINC01621 ZNF239 SURF6
HES6 ITSN2 ABCC13 ZNF628 C1GALT1C1 SOX3 MOBP RTL10 MAGI1 DDX19A RPPH1 PLEKHH3 WDR54 CSNK1A1 FANCG FRAS1 USP18 UCN2 HARBI1 SLC71A3P KLC2 CEP76 UBE2B ZFP64 ZBTB6
KATNAL1 GDE1 MAFG-AS1 MTRES1 CSRP1 ADAM9 ZNF669 CUL5 TRA2B FSTL4 SNRPG VGLL4 OAZ2 TAF13 LOC100287015 USO1 JMY RWDD2B ANLN MET GMNN ZNF121 OXCT2 EPM2A MROH6
RNF11 ATP7B TLE3 FUT2BP UAP1 CGRRF1 BCKDHA BICDL1 VAPB NOP14 GRWD1 NCOA5 TDG CCDC186 ELK4 PIGU VPS33B PROKR1 TM2D2 FBXW9 NUS1 SLC25A11 LIN7A GATA2 CAMKK1
LRRC34 PCSK6 DCAF4L2 STC2 FOXO3 KRTAP10-1 SBDS CACNB3 TARS2 CRCP SOWAHC UBE2D2 PTRH1 MAP3K14 LUZP2 NDUFC2-KCTD14 AP3M2 PCDHB19P LINC02716 CREM LARP1B PDCD10 FIBP ZNF3 NSF
POLL SPRR1A EXOSC2 FBXL13 ITGB8 SLC7A1 CDCA2 TNKS2 PIGF TEX55 VWA3B CDKL2 YDJC SLC35B2 SIGMAR1 MANF IKBKB VASP MRGBP RAD18 KATNA1 PPP1R14B EFCAB13 NHSL1-AS1 PPP5C
RGL1 H2BC9 PRPF39 SYTL2 TTC23 MRI1 ADPGK TFIP11 WAPL ELMO2 PGLS LIMCH1 LTBP4 PIGO WASHC4 INSIG2 USE1 PDHA1 UNC5A SNAI1 CHCHD3 SNORD58B ZNF283 CSTF2T INTS14
CAND1 MIR1915 UPK3B WARS1 DPP3 FAM86B1 TMED3 SLC22A4 USP1 SNORA24 SF3B5 L2HGDH RNF149 RAD51C GJC3 STXBP5L ANKRD17 PITHD1 ZNF614 FAU MPDU1 ATP5MF EML1 RSRC1 BTBD10
MIR4515 CAPRIN2 C17orf75 EIF3G XYLB MIER1 TIMM8A SSU72 CILK1 PIK3R1 LOC100505658 HEXB DEAF1 PTGS2 GDF11 MARCHF7 TMEM88 FBXW2 AHCTF1 H2AC14 ESD YWHAQ DEPDC1B HEMK1 SLC66A1LP
OCLN IBA57 CCDC92 ZNF333 CRY2 ROBO1 CELF6 MVB12A RPS10 DDX18 SLTM SNORD105 NDRG1 PPP2R1A DPCD EMC3 USP5 ZHX1-C8orf76 TMEM186 B3GAT3 TMX1 RP9P RPL23 FBXL5 PRH1-PRR4
TRMU IGSF10 LRR1 FAM222B RPL5 SUCLA2 H4C5 CCDC140 DNAH14 SRRM2 CA8 CD83 MATCAP2 PARPBP TRAPPC2L STX12 ETFDH CCDC25 NOTCH2 FBXO4 NCAPD2 EIF2S2 MTPAP GAS1 BACC1
PDIA4 GEMIN7 DBX2 STAG3L4 SSTR1 MCOLN1 SIRT7 BOD1 ZNF584 DHX36 LINC03042 SPAG11B SENP3-EIF4A1 RAB17 TMEM17 PIK3R3 NCOA3 DUSP4 IKZF2 MIR4426 PCGF6 EPB41L4B SEMA3B SDHD SFSWAP
SYNDIG1 MIR3652 TMEM184A CYB561 CDK19 NPSR1 SCGB2B3P PEX3 VAMP1 HILPDA NEU3 RPS4X NEMF DDX31 SLC25A45 HES5 GOLGA4 DERL2 ATP6V0D1 MPV17 SLC22A5 CARMIL1 CATSPER2P1 PARP9 CENPE
EXD2 EGFR ZNF286A EIF5B KHDC1 FNIP2 C8orf44-SGK3 POLE4 THAP1 MAPK8IP3 VCP RPAP1 C1orf198 DTL KIF5B APH1B PDCD11 MCAM EFCAB7 NEURL4 PCGF2 RBFA NUDT11 GPT2 PACS1
NTMT1 CDKN1C EPC2 MSTO2P TGOLN2 TMED10 HACL1 OSTM1 DNAJC30 SMIM10L2A PPID BTC ZFP91-CNTF SNORD48 CBR1 BOLA2 CYP26B1 OARD1 SRSF1 RPS26 TRAF3 PTMA TGIF2 RPL9 B4GALNT4
TCP11L2 OLA1 HSPE1-MOB4 IL12A AUP1 LINC00471 INO80C GFPT1 ISOC1 C3orf70 MTHFS RPS6KB1 ARSG NECTIN3-AS1 ZNF593 PGAM1 PCED1A MAL2 HSPE1 SPIRE1 HCG11 ZNF83 BLOC1S5 RPL10A GGACT
CHN1 JAG1 ZZZ3 RPGR PPME1 IRAK1BP1 MDC1 CLINT1 ACTBL2 DDX47 ACTR8 TPD52L1 PCNX1 TXNDC12 CYP2J2 ALDOA CS NELFA HINFP TRIM44 SMARCAD1 YWHAB ZCCHC2 CCDC171 ALKBH2
SLC35E2B NPPA-AS1 RABL6 DCLK1 HS3ST3B1 SELENOS TRIM16 MIR718 AHSA1 KLC4 LIM2 EIF1 MEF2A PRR15L G3BP2 ASCC3 OR1J2 POLM NDUFS3 MINPP1 ADGRB2 SREK1IP1 LOC729966 ZBTB2 FOXJ3
NUDT16L2P SLC46A3 WASHC2A RCOR3 MAPKAPK5-AS1 ARL2 MIR1915HG SCAF11 SCN8A PWP1 CORO1C ENTR1 TAF12 VWDE LRRC37A3 KIAA2013 DBF4 ANKRD36BP2 SLC25A53 BRCA2 UBA52 MAPDA SLC25A13 LOH12CR2 CCDC83
RAP1B LIN9 THAP7-AS1 CHD8 NT5DC1 DET1 TXNRD3 TXN2 AIRIM CR2 ARRDC2 SUCLG1 MIR661 PIM3 KCNH8 EIF3CL MFSD11 CDC42SE2 YES1 CRACR2A SAP18 LRPPRC NUTF2 C16orf89 CBX4
RHBDD1 CSNK2A1 ZNF575 DGUOK SPECC1 IL7 FEM1B MBD3 CCDC180 NTPCR LOC646762 SENP5 MYH10 SEPTIN7 CENPBD1P RAB23 RPL41 ZBTB7B TMEM242 PEF1 PIK3R2 FAM53C TAX1BP1 LOC100133315 CDNF
NSG2 YTHDC1 PPP2R5C STYXL1 CFAP57 UQCC6 WRNIP1 TOP3B RAB5IF VEGFA ARL6 TMTC3 YME1L1 COBL MDM2 NAAA AP4B1 H4C15 RAC1 LRRIQ3 PCNP CNOT10 PSME3 TNFAIP8 PINX1
CFAP161 H2BC17 ANKRD18A FBXL14 H2BC10 MRPS15 ARFGEF2 ZNF565 LOC100288748 MRPL53 GXYLT1 H2AC12 CETN3 ACTL10 OVCA2 SEPSECS ERCC6L2 SCAF8 SLC39A9 UBA6 KAT6A MTREX XRN2 NRCAM MRPL12
ELK1 PDAP1 CIART RBM4 LONP1 DHX35 FOXK1 TRMT1 GPR39 HOOK2 PRXL2B SPCS3 GPATCH2L BMS1 LENG8 HNRNPC DNAJB9 SLC22A23 ZNF592 THEM4 FGF13 NELFCD TDRD7 MIMS1 SNORD36B
HERC1 USP36 OR1D4 WDR5B LDB1 FHIP1B CNPY4 MIR3199-1 OR6B3 CCNJL NUP50 MAPKBP1 ZC3H14 TMED9 CARS2 RAD21-AS1 NAV1 RPLP0 PF4 KIF15 SNX13 TM9SF4 SLC7A5P2 TMEM248 DANCR
RPL26L1 HBA1 AMDHD1 MRPS17 H4C11 SCRIB UBE2S C9orf78 ANAPC16 TEX10 LINC01465 TMEM87A GTF3C2 CAVIN1 CPNE1 HIGD1A PHLPP1 H2AC15 RTL8A GNPDA1 TMEM105 FCHSD1 ZC3H11A RBM38 USH1G
JPT1 DPY19L4 ATP5MK PHIP SLC26A6 PTGES3 TSFM PON2 ANKRD12 ODF2 ELOVL1 ABCB10 COX10 HNRNPLL KCNE4 CHRNA5 KCNN2 LACTB2 PDE6B BTD CBX3P2 MMP16 ZNF800 MIR4669 TSNAX-DISC1
ZSCAN2 RPL24 SDHAF1 TOMM34 YIPF6 KLHL7 FST MPPE1 MCC CTNNB1 PLEKHA8P1 POLR2I VDAC1 TMEM18 BTF3 C5orf24 ZNF23 TIMM13 KIF14 ST3GAL3 NXT2 DHRS12 PPP1R3E CATSPERE ARPC3
NOP16 UPP1 ZNF581 DCAF12L1 HNRNPU BLOC1S3 IHO1 BCL2 NEK7 FAM151B CCAR1 SCG5 CHCHD1 DNAJC5 HEY2 NBEAL2 FERMT2 GJA3 SUCO UBAC2-AS1 RINT1 PCNX4 IPMK SHC1 SF3A3
RAVER1 VPS37C GLI3 TOMM6 SNRPA1 KLF10 EXOSC6 WASF3 ZFP62 FOXO1 MIR4258 MIR4470 KRTAP10-10 SULT2B1 SAV1 HSF2BP SNORD12C SH3YL1 FPGT-TNNI3K IMPACT CD63 CHSY3 H2BC4 TBL3 MKRN2
RND3 GNB4 RPL12 CKAP2 S100A13 MRPL10 RTEL1 RBIS JAK2 EIF4A2 LACTB NBEAL1 CGREF1 MLH1 ABCB6 MRPS11 PUM3 RRM2B PUM1 ZNF667 EFNB3 KIF18B COMMD6 TRIM59 ALG13
SUPT6H ACADSB RPL17 NPHP3-AS1 LOC100289230 GSK3B NOX5 KCNN4 SREBF2 ADISSP CTNNBIP1 SMAGP NABP2 TBL1X CAMK2B RASEF ERCC1 CPSF7 NDUFC1 DCBLD2 TRIB3 N4BP2 MRPL3 AGRN TOMM70
SLC26A4 TCF25 PSMD14 KAT7 CCNJ PITPNB LINC00652 RPL6 FAM174B MAD2L1 TTC27 FBXO22 MAP3K5 ZNF22-AS1 WBP2 C15orf40 GNPTG CRYBG2 CTF1 LSM4 MST1P2 ZNF235 HELB GANC TSEN34
MAPKAPK5 ARPC2 VPS33A CCT8 LCA5L CFHR5 EEF2K MAP2K1 VPS36 COX7C MCMDC2 POC1B LYPD5 COX5A RBM5 SNORD95 PLK2 USF3 ADCY5 MIR141 LOC100270746 GIPC1 CMTR2 NAA30 NME2
RPRD1A RNF157 CHMP1B HSPA14 RITA1 ANKRD42 APOC4-APOC2 GGA2 DIRAS2 PHTF2 HEXIM1 TMEM95 B3GALNT1 ATIC TRIM28 PPM1L KPNB1 FSD1L LUC7L TTC9 PIGW FAM117A RAP1GAP2 LRP6 MAP2
HNRNPF PHF14 TTLL4 EDEM2 LOC644838 JPH1 CYSTM1 EARS2 ANKRD26 TOMM20 ZNF438 LONP2 ACBD5 TIMM50 SLC17A7 NHEG1 BOC UBLCP1 LIMA1 FJX1 LAMP1 RELA ARL2-SNX15 HPDL ANO10
DNAH6 PIGL MTAP COMT SSB MAFB TASOR TRPV3 LOC100506083 NDUFAF7 LSM10 NRDC EIF3K GGT7 INTS6L ARFIP1 ENTPD3-AS1 PPP1R13L SRGAP3 SNHG7 TYMS PCGF1 XPR1 PDE12 ANAPC2
GRK3 MTERF1 NANOS1 SEC14L1 NTNG1 RRM1 DLG2 RALGAPA2 GNAI1 U2SURP PSTK SLC25A24 WAC SRSF4 TMEM14A FAR1 TEX44 EIF3E SLC35D3 NOL9 RNGTT GEMIN8P4 SCFD1 GPRIN1 RAD51D
ITGB5 MMUT ASB13 SNX19 UBE2T LOC344967 HNRNPA1L2 NOL11 ACER3 NXPE3 TMEM170A POMT1 MIR3684 TXNL4A PCCB TTC32 LOC100507217 PDP1 NFXL1 MIR212 NIFK PPP1R3D ZNF354A LATS2 SPAG7
SYP WBP4 PCDHGB8P COX18 CYCS MIR19A SMPDL3A SLC29A2 SP4 KANSL2 ATG4C ERI3 MRM1 PADI2 SINHCAF MBD5 DNAAF5 DDX46 MOCS2 LITAF PVT1 CDC37 RNF19B SLC25A51 DDX1
CHTOP CST8 PPIH MAX CDK11B CHPF MTRNR2L4 FSD1 OTUD7A GART ZC3H12A DHX15 TOR1B UNK NEK1 MRPL38 GNB1 PICALM SNORD42B EML6 MRPL11 JADE2 NIP7 ZNF470 RNF25
EIF5 PNMA1 ATP5PF RIPK4 AKR7A2 IRF2BPL C8orf34 MIR20A SNORD38A LDHA UBE2J2 KPNA6 FCHSD2 MIR4716 POLE3 MDN1 ZNF548 ZBED6 LARS2 ACP1 TMEM183BP KNOP1 PSD3 CEBPD CLPB
LETM1 RTF1 NUP160 LRP8 SYNE4 RPL37 GTF2H3 MAP2K5 SEC24A UQCR11 ERMP1 SCARNA16 CENPL TMEM141 MARS2 BHLHE41 LRIG2 AFG3L1P FBL MRPL24 PCMT1 NAP1L1 PSMG2 H4C16 NUP98
PCDHGA7 SRP9 OSCAR POLR1F LRATD1 TAOK2 SPIDR ZNF787 TCFL5 ADRB1 HIPK1 CISH TDP2 NHLRC1 MKX ABHD14A-ACY1 CCDC34 SLCO4A1 MTHFD1L MUC5B BCL11B WDPCP CERT1 MCM6 BAG1
MRNIP MDP1 IMP4 XPO5 PVRIG AEN AP5Z1 PRKCZ B3GALT4 CBX3 ZNF573 TMEM143 GTF2F2 ATP6V0E1 SNRNP25 TBC1D1 NCOA4 DBIL5P MCM7 RPS2 FNDC3B SPDEF ARMC1 LANCL2 H2BC12
SPPL2B VPS18 CCER1 DHFR MORC2 JMJD4 CEP164 DTNB SLC20A1 CLCN3 ZNRD2 RRP1 HYCC1 ZNF84 RAB11FIP3 HNRNPK PMPCA SMCR8 ZBTB5 ELL3 CDH1 CEP85 MINAR1 CHRAC1 CENPP
SGTA TTC7A FSCN1 SNORA78 KLHDC1 NDUFB3 TUBA1B LOC339807 AGTPBP1 FAM169A KBTBD6 OR2A7 ZBTB11 ZNF599 ZNF461 ALDH3A2 MIR132 XRCC5 ROCK1 KAAG1 RIC1 GMPPA E2F7 MSH3 SMIM19
GLIPR1L1 KRTAP9-3 NOP58 FUBP1 ZNF91 PCYT2 HINT1 AFF1 IST1 SPTSSB DNAAF4-CCPG1 CRK LRATD2 ZMAT3 TNPO1 RPP30 GULP1 GUCD1 DBI VMAC CD2AP LIG1 C2orf15 MACO1 SLC1A5
CRBN NME1 IRGQ PI4KB FBXO9 EPHB1 TPBG RAB1A MEX3D LRP12 B3GALNT2 IQCK UCP2 SMAD2 TVP23C-CDRT4 TOR2A ESRP2 ARHGAP26 PCDHGA5 SRSF8 PDHA2 TGFB2 LOC150776 NPL RPGRIP1L
TFDP1 MRPL30 AARS1 NPRL2 LRFN2 NKAPD1 ICMT SMG7-AS1 STK4 TUBGCP3 CES2 NPHP1 IDH1 MYLK-AS1 CCDC12 KCNA5 PPP1R3B LTN1 IFT38 SVEP1 ZNF781 MTMR6 POP4 PLPP2 USH2A
CMC2 CYP20A1 PAK1IP1 GALNS PARP4 ITSN1 IPO11 M6PR DIAPH1 SLC7A2 ZNF784 GINM1 TRAF7 CYB5R4 SUPV3L1 RNF223 RSU1 BRK1 ABCC10 H2BC26 DNAJC27-AS1 TMEM179B NPAS4 IRX2 FAM220A
PEX10 DPY30 PYROXD2 CCR10 ST20-MTHFS SOX2 NUP210 TAF6 ZNF331 TMEM50A GFOD1 PRPF40A TXNL1 RTL8C SNHG9 ZNF704 NLRX1 TRIM37 PNRC2 DLL1 NFAT5 DPY19L1 DNER MIR4521 GUSBP5
SFT2D1 MTERF3 COQ2 FRAT2 TUBD1 ZNF2 SNORD96A ITM2B PTDSS1 RAB18 COPS3 BRPF1 HMGA2 STAM NQO2 FAM234A MIR611 CTCF POFUT4 COL6A4P1 NOTCH1 PMS1 B4GALT7 SH2D4A TRIT1
DDOST TIMM9 HYKK THRB PELO CEP128 TBCD SNORD16 RRP9 LOC284950 TBKBP1 F10 LOC100128164 NDUFV1 AREL1 H4C14 CASC2 ATP6V1A NEIL2 C1orf53 ADAMTS19 PGM2 EIF2AK1 ATXN2L TWIST1
ADIRF UNCX EIF5A2 SNORD46 MLXIP FBXO27 ZFYVE1 DDX41 AARS2 H3C2 ZBTB10 LYPD1 REXO4 LINC00494 AP1G1 SMIM14 ZNF596 MCF2L DCK LOC440028 PPAT AOPEP KLK5 DNAAF19 SNORD45C
ADRA2A SRCAP ORC6 YARS1 EBNA1BP2 DPY19L2P3 CHCHD4 GADD45G ERN1 BHLHE40 SDK1 ABHD18 NIPBL TRPC4 VPS35L PRORP ERVMER34-1 PTPN2 MRPL15 RBM3 MORN5 VMP1 RBBP6 GNB1L HES3
USP4 CPEB2 SNORA70 CFAP61 YIPF3 EDEM3 ZIC5 TSLIG3B URB2 PAXX SVIP BRIP1 LOC100128531 TBC1D17 ATP6V1C2 STXBP4 EYA3 XPC RNASEH2B MYO9A SETD1B XPNPEP1 GPRC5A DHRS13 NSMCE4A
CCDC122 DECR1 ADPRM MPV17L NR4A2 HOXB2 CDC50B SLC12A2 LEKR1 RTN4 BMPER TMEM52 NPEPPS KCNV2 ELOA EIF4EBP3 NDUFA3 TMEM167B TEX21P HMOX2 CEP95 EIF2S3 GPN3 DUSP14 ZNF616
RAC3 TARS3 TRAPPC2B GUF1 SEPTIN10 ZNF570 HAX1 CD164 H1-4 TBC1D19 PPP3CA ZNF490 ANAPC15 CAAP1 PSMA4 TRIM8 EZH2 MRPS26 ZNF692 DDX51 STARD4 TARBP2 SETMAR CAPZA1 HR
OR1E2 KCNAB2 KDM5A ZNF749 FASTKD4 ANO6 ZNF410 CDC27 KDF1 ADO TACSTD2 IDH3A MRPS35 HMGB1 DMTF1 RGS2 ZBED8L TFPT ZUP1 DYRK1B TMEM42 FZD8 RPS7 SACM1L PERP
CAMK2D ST13 TMEM65 GDAP1 CRIPT NDUFAF4 LRRC56 GRK6 NCBP2 NIPSNAP3A GPR12 SHANK3 IFT70B CTSL TNFSF12-TNFSF13 XPO7 BRINP2 FAM117B DCP1B OR1E1 ZDHHC23 GOSR1 MRPL44 WIF1 ATP5F1E
COG2 NUDT3 POLR3F ZNF785 ZNF281
